# P38D

Organism: Homo sapiens
Source: KEA3, The Kinase Library library
Content: substrates predicted from peptide-array kinase motifs

Predicted substrates (681):
ABHD16A, ACBD3, ACD, ACVR2A, ADCY6, ADD2, ADRB1, AFDN, AFF1, AFF2, AFF4, AGAP1, AHDC1, AHRR, AKAP11, AKAP12, AKAP13, AKT1S1, AMPH, ANAPC1, ANK3, ANKRD11, ANKZF1, AP1M1, AP2B1,
ARFGEF1, ARHGAP10, ARHGAP17, ARHGAP21, ARHGAP22, ARHGAP27, ARHGAP30, ARHGAP5, ARHGEF11, ARHGEF17, ARHGEF18, ARHGEF5, ARID1A, ARID1B, ARID5A, ARL6IP6, ARMCX2, ARRDC1, ASAP1, ASH1L, ASPSCR1, ATF2, ATG2A, ATN1, ATXN1,
AUP1, BAG3, BAHCC1, BAHD1, BAIAP2L1, BAP1, BBC3, BCL11A, BCL2, BCL2L11, BCL2L12, BCOR, BHLHE40, BICD1, BICD2, BICRA, BIN2, BIVM-ERCC5, BRSK1, BSN, C2CD3, CAMSAP3, CAPN3, CAPRIN2, CARHSP1,
CARMIL2, CASS4, CAVIN3, CBARP, CBX6, CC2D1A, CCDC120, CCDC6, CCDC66, CCDC88B, CCSAP, CDC25A, CDC42EP4, CDCA3, CDHR5, CDK13, CDKN1C, CDT1, CEBPB, CELF1, CELF2, CENPB, CENPN, CEP170B, CEP192,
CEP250, CHAMP1, CHCHD6, CHD3, CHD4, CHD7, CHD8, CIC, CIZ1, CLPTM1, CMYA5, CNKSR1, CNOT12, CNTLN, COASY, COBL, COBLL1, COL1A1, COPB2, CORO2A, CRACDL, CRAMP1, CREB3L2, CROCC, CSDC2,
CSNK1D, CTU1, CUEDC1, CUL3, DACH1, DAPK1, DAXX, DAZAP1, DCAF10, DCAF5, DCHS1, DDX11, DEAF1, DENND2B, DENND4A, DGKZ, DHX9, DIDO1, DLGAP5, DMAC1, DMAP1, DMWD, DNAAF5, DNLZ, DOCK5,
DPF2, DRD4, DTL, DTX3L, DUSP8, DYNC1LI2, DYRK2, EDRF1, EFS, EHBP1, EIF2AK4, EIF4G3, ENDOV, ENOX2, EP300, EPN1, EPOP, EPS8, EPS8L3, ERBB2, ERCC5, ERF, ESAM, ESPNL, ESYT2,
ESYT3, ETV6, EZHIP, FAM110A, FAM110D, FAM117A, FAM8A1, FARP2, FBRSL1, FBXO46, FCGRT, FCHSD2, FHL3, FKBP15, FLVCR1, FMN2, FMNL2, FN1, FOXD2, FOXE1, FOXK1, FOXL2, FOXN3, FOXO3, FOXO4,
GAREM2, GARRE1, GAS2L1, GATA6, GATAD2B, GBF1, GEMIN5, GEN1, GIGYF1, GIGYF2, GLCCI1, GLI3, GMIP, GNG2, GPHN, GPRIN1, GPSM3, GRIP2, GSR, GTPBP1, GYS1, HABP4, HASPIN, HCN2, HEYL,
HJURP, HNF4A, HNRNPK, HOMER3, HOMEZ, HSF1, HSF4, HUWE1, HVCN1, IFI16, IL17RC, IL2RB, INAVA, INCENP, INO80B, INPP5D, INPPL1, INSIG1, INTS6, IPMK, IRAK1, IRF2BP1, IRF2BP2, IRS1, IRS2,
IRX2, ISL2, ITPKA, JADE2, JPH2, JPT1, JUN, JUND, KANK1, KANK2, KANK3, KANSL1, KAT5, KAT6A, KATNIP, KCTD18, KCTD2, KDM2A, KDM5A, KIAA1671, KIF13B, KIF14, KIF20B, KIF2A, KIZ,
KLF16, KLHDC4, KLHDC7B, KLRG2, KMT2A, KMT2B, KMT2D, KRABD3, LARP1, LIG1, LIG3, LILRB1, LIN37, LMCD1, LMNB2, LRP2, LRP5, LRP6, LTBP4, LYL1, LZTS2, MACF1, MAF, MAFA, MAP1A,
MAP1S, MAP2, MAP3K11, MAP3K12, MAP7D1, MAP7D3, MAPKAPK5, MARCKS, MARK2, MARK3, MAVS, MAZ, MBD1, MCL1, MCRS1, MDC1, MECOM, MED12L, MED13L, MED14, MED15, MED26, MEF2C, MEF2D, MFSD6,
MGA, MICALL1, MICALL2, MIDEAS, MIDN, MINDY4, MISP, MLLT6, MMACHC, MON1B, MPG, MPLKIP, MPND, MPP2, MSL1, MT-ATP8, MTCL1, MTHFD1L, MTMR4, MYBBP1A, MYBL2, MYO19, MYO3B, MYO9A, MYRF,
NAA30, NACA, NACC1, NBEAL2, NCAPH2, NCKAP5L, NCKIPSD, NCOA3, NCOR1, NECAB2, NEK9, NES, NEURL4, NFATC1, NFATC4, NHERF1, NHERF2, NHERF4, NHSL3, NIBAN2, NKX2-4, NOS3, NOTCH3, NR2F1, NR3C1,
NR4A2, NUAK1, NUP35, OSBPL5, OTUD1, PALM, PALM3, PARD3, PARD3B, PARVA, PCF11, PCNT, PCNX3, PDCD6IP, PDE4B, PDE4D, PDLIM2, PDLIM7, PELP1, PER1, PGR, PHACTR4, PHC1, PHF1, PHF2,
PHF23, PHLDB1, PHLDB2, PHOX2A, PIAS4, PIEZO1, PIK3R2, PITPNM3, PKD2, PLAGL2, PLCD3, PLCL2, PLD2, PLEC, PLEKHA6, PLEKHG3, PLEKHM3, PLEKHN1, PLEKHO2, PML, PNRC2, PODXL2, POLA1, PPARGC1B, PPFIA3,
PPP1R10, PPP1R18, PPP1R35, PPP1R37, PPP1R3F, PPP2R3A, PPP4R2, PPP6R1, PRAG1, PRCC, PRPF3, PRPF6, PRR14, PRR36, PRRC2A, PRRT3, PRUNE2, PTDSS2, PTGES2, PTPN23, PTPRCAP, PTTG1, PTTG2, PWWP3A, PXN,
PYGO2, RAB3GAP2, RABEPK, RABGAP1, RALGAPB, RANBP10, RANBP9, RANGAP1, RAPGEF6, RAPH1, RARA, RARG, RASGRP1, RASIP1, RASSF6, RASSF7, RBBP8, RBBP8NL, RBL1, RBL2, RBM33, RBMS1, RELB, RELL1, RELT,
REPS1, REPS2, RERE, REST, RETREG1, RETREG3, RFLNA, RFLNB, RGL2, RGL3, RILP, RING1, RITA1, RNF214, ROBO4, ROGDI, RPP25, RPS6KA4, RPS6KB1, RRAS, RRAS2, RSBN1L, RUNX1T1, SAC3D1, SACK1E,
SACK1H, SAMD1, SAMD11, SAMD14, SASH1, SCAP, SCARF2, SCRIB, SEC24B, SECTM1, SELENON, SEMA4C, SEMA4F, SETD1A, SETD1B, SFPQ, SGPP1, SH2B3, SH3BP5, SH3BP5L, SH3D19, SHANK3, SHC1, SHROOM1, SHTN1,
SIPA1L3, SIRT1, SLAIN2, SLC26A6, SLC35D3, SLC7A10, SLMAP, SMAD3, SMC4, SNAI1, SNTB2, SNW1, SNX14, SOWAHB, SOX10, SOX3, SOX9, SP3, SPEG, SPEN, SPHK1, SPHK2, SPICE1, SPPL2B, SPTBN2,
SRCAP, SRCIN1, SREBF2, SRP72, SRRM1, SRRM2, SSC5D, STAC2, STAT3, STIM1, STIP1, STK32C, SUPT5H, SUPV3L1, SYDE1, SYNE1, SYNPO, SYNPO2L, SYT13, TACC2, TAF3, TAF4, TANC1, TAOK2, TBC1D10B,
TBC1D17, TBC1D22A, TBKBP1, TBX2, TDRD7, TEAD3, TEPSIN, TFPT, TGFB1I1, TIGD5, TJAP1, TLE1, TLE3, TMC8, TMEM131, TMEM200A, TMEM201, TMEM209, TMEM51, TMEM94, TMIGD2, TMUB2, TNIP1, TNK2, TNRC18,
TNRC6C, TNS1, TNS2, TOP1, TOP2A, TP53BP1, TRAF3IP2, TRAPPC12, TRERF1, TRIM11, TRIM3, TRIOBP, TRIP10, TRIP6, TRMT1, TRPS1, TSC2, TSC22D4, TSEN54, TTBK1, TTC31, TTN, TUFT1, TUSC1, TXNRD3,
TYMP, UBAP2L, UBR2, UBR5, UBXN10, USP10, USP19, USP20, USP24, USP31, UTP20, UTP3, VASH1, VPS13D, VPS37D, WASL, WDFY4, WDR62, WIPF3, WRNIP1, XPO6, YBX3, YLPM1, YRDC, ZBTB4,
ZC3H14, ZCCHC2, ZFC3H1, ZFHX2, ZFHX3, ZFP36, ZFP36L2, ZFPM1, ZHX2, ZIC5, ZMIZ2, ZMYM2, ZMYM3, ZNF205, ZNF219, ZNF276, ZNF316, ZNF318, ZNF335, ZNF385A, ZNF444, ZNF512B, ZNF521, ZNF524, ZNF579,
ZNF598, ZNF608, ZNF628, ZNF687, ZPR1, ZSCAN5A
